Disease: Axenfeld-Rieger syndrome type 1
Species: Homo sapiens
Database: Alliance of Genome Resources disease annotations
Description: An Axenfeld-Rieger syndrome characterized by abnormal development of the anterior segment of the eye, and results in blindness from glaucoma in approximately 50% of affected individuals that has material basis in heterozygous mutation in the homeobox transcription factor gene PITX2 on chromosome 4q25.
Identifier: DOID:0110120
Synonyms: RGS; RIEG; RIEG1; Rieger syndrome type 1
Parent terms: is a umbilical hernia; is a myotonic dystrophy type 1; is a anodontia; is a Axenfeld-Rieger syndrome; is a anus disease; is a Facies; is a Corneal Opacity; is a Craniofacial Abnormalities
Evidence codes: IAGP association of genotype and phenotype; IEA electronic annotation

Associated genes (2):
- PITX2 (paired like homeodomain 2): implicated via orthology, IEA based on Pitx2 (Mmu) | implicated, IAGP
- HMGN2 (high mobility group nucleosomal binding domain 2): implicated via orthology, IEA based on Hmgn2 (Mmu)
